Set: PLASMA LIPOPROTEIN PARTICLE
Species: Homo sapiens
Database: Enrichr library COMPARTMENTS Curated 2025
Set type: proteins located in a subcellular compartment
Resource: https://compartments.jensenlab.org/Search

Genes (23):
APOM PLA2G7 APOE PLTP APOC2 APOA1 CETP PCYOX1 APOA2 APOH LPA PON1 LCAT APOL1 APOA4 HPR APOC1 APOA5 APOC4 CLU SELENOS APOB APOC3
